# domperidone CTD 00005868

Organism: Homo sapiens
Source: Enrichr library DSigDB
Set type: genes related to a drug: targets, kinase assay hits, perturbation signatures and literature links
Resource: http://tanlab.ucdenver.edu/DSigDB/DSigDBv1.0/

Genes (21):
- ABCB1 (ATP binding cassette subfamily B member 1)
- ADRA1D (adrenoceptor alpha 1D)
- ALPL (alkaline phosphatase, biomineralization associated)
- APAF1 (apoptotic peptidase activating factor 1)
- ATAD5 (ATPase family AAA domain containing 5)
- BCL2L1 (BCL2 like 1)
- CYP1A1 (cytochrome P450 family 1 subfamily A member 1)
- CYP1A2 (cytochrome P450 family 1 subfamily A member 2)
- CYP2B6 (cytochrome P450 family 2 subfamily B member 6)
- CYP2C8 (cytochrome P450 family 2 subfamily C member 8)
- CYP2D6 (cytochrome P450 family 2 subfamily D member 6 (gene/pseudogene))
- CYP3A4 (cytochrome P450 family 3 subfamily A member 4)
- DRD2 (dopamine receptor D2)
- DRD3 (dopamine receptor D3)
- IL6 (interleukin 6)
- KCNH2 (potassium voltage-gated channel subfamily H member 2)
- MCL1 (MCL1 apoptosis regulator, BCL2 family member)
- PRL (prolactin)
- SLC22A2 (solute carrier family 22 member 2)
- TDP1 (tyrosyl-DNA phosphodiesterase 1)
- TGFB1 (transforming growth factor beta 1)
